# glycine metabolic process

Organism: Schizosaccharomyces pombe
Source: Gene Ontology annotations
Aspect: biological process
Evidence codes: IEA electronic annotation

The chemical reactions and pathways involving glycine, aminoethanoic acid.

Genes annotated directly (1):
- gcv2 (glycine cleavage complex subunit P): involved in, IEA

Further genes annotated to more specific terms (6):
- dld1 (dihydrolipoamide dehydrogenase Dld1)
- gcv1 (glycine decarboxylase T subunit gcv1)
- gcv3 (glycine decarboxylase complex subunit H)
- gly1 (threonine aldolase Gly1)
- shm1 (serine hydroxymethyltransferase)
- shm2 (serine hydroxymethyltransferase Shm2)

Identifier: GO:0006544
Synonyms: glycine metabolism
Parent terms: is a proteinogenic amino acid metabolic process
Child terms with annotated genes: glycine biosynthetic process (3); glycine catabolic process (4)
